Organism: Rattus norvegicus
Source: Gene Ontology annotations
Aspect: biological process
Evidence codes: ISO sequence orthology

Genes annotated directly (1):
- Slc2a4 (solute carrier family 2 member 4): acts upstream of or within, ISO

GO term: amylopectin biosynthetic process
The chemical reactions and pathways resulting in the formation of amylopectin, the (1->4) linked alpha glucose units with alpha-(1->6) linkages.
Identifier: GO:0010021
Synonyms: amylopectin anabolism; amylopectin biosynthesis; amylopectin formation; amylopectin synthesis
Parent terms: is a macromolecule biosynthetic process; is a carbohydrate derivative biosynthetic process; is a amylopectin metabolic process
